Iridocyclitis
Homo sapiens, DisGeNET, all sources

UMLS: C0022073
Class: Disease or Syndrome

Score 0.1 to 0.3 (10):
HLA-DRB1, CD247, IL2RA, IL2RB, PTPN2, STAT4, STUB1, PTPN22, NOD2, ANKRD55

Score below 0.1, mostly text-mined (6):
- NDEL1 (nudE neurodevelopment protein 1 like 1)
- CTLA4 (cytotoxic T-lymphocyte associated protein 4)
- HLA-C (major histocompatibility complex, class I, C)
- HLA-DPB1 (major histocompatibility complex, class II, DP beta 1)
- DEK (DEK proto-oncogene)
- RBM45 (RNA binding motif protein 45)
